# maintenance of centrosome location

Organism: Drosophila melanogaster
Source: Gene Ontology annotations
Aspect: biological process
Evidence codes: IBA biological aspect of ancestor

Any process in which a centrosome is maintained in a specific location within a cell and prevented from moving elsewhere.

Genes annotated directly (1):
- Lis-1 (Lissencephaly-1): involved in, IBA

Identifier: GO:0051661
Parent terms: is a centrosome localization; is a maintenance of organelle location
